# chemical compound accumulation: decreased (beta-D-glucan)

Organism: Candida albicans SC5314
Source: Candida Genome Database phenotype annotations

Genes whose perturbation gives this phenotype (1):
- CWT1 (Cwt1p): null, homozygous diploid, classical genetics, decreased cell wall beta-glucan PMID:13129622

Parent terms: is a chemical compound accumulation: decreased
